Organism: Homo sapiens
Source: Harmonizome
curated annotations of genes with molecular functions

SLC38A7 (branched-chain amino acid transmembrane transporter activity; Catalysis of the transfer of branched-chain amino acids from one side of a membrane to the other. Branched-chain amino acids are amino acids with a branched carbon skeleton without rings. (Gene Ontology, GO_0015658))
OGG1, RPS3, SMUG1 (oxidized base lesion dna n-glycosylase activity; Catalysis of the removal of oxidized bases by cleaving the N-C1' glycosidic bond between the target damaged DNA base and the deoxyribose sugar. The reaction releases a free base and leaves an apurinic/apyrimidinic (AP) site. (Gene Ontology, GO_0000702))
MC2R (corticotropin receptor activity; Combining with corticotropin to initiate a change in cell activity. (Gene Ontology, GO_0004978))
PPP4R1, PPP4R2 (protein phosphatase type 4 regulator activity; Modulation of the activity of the enzyme protein phosphatase type 4. (Gene Ontology, GO_0030362))
IGHMBP2 (5'-3' rna helicase activity; Catalysis of the unwinding of an RNA helix in the direction 5' to 3'. (Gene Ontology, GO_0032574))
ADH5 (s-(hydroxymethyl)glutathione dehydrogenase activity; Catalysis of the reaction: S-(hydroxymethyl)glutathione + NAD(P)+ = S-formylglutathione + NAD(P)H + H+. (Gene Ontology, GO_0051903))
CACNA1D (voltage-gated calcium channel activity involved sa node cell action potential; Catalysis of the transmembrane transfer of a calcium ion by a voltage-gated channel across the plasma membrane of an SA node cardiac muscle cell that contributes to the depolarization phase of an action potential. A voltage-gated channel is a channel whose open state is dependent on the voltage across the membrane in which it is embedded. (Gene Ontology, GO_0086059))
GAL (type 3 galanin receptor binding; Interacting selectively and non-covalently with a type 3 galanin receptor. (Gene Ontology, GO_0031766))
PTGIS (prostaglandin-i synthase activity; Catalysis of the reaction: prostaglandin H(2) = prostaglandin I(2). (Gene Ontology, GO_0008116))
PCNA (purine-specific mismatch base pair dna n-glycosylase activity; Catalysis of the removal of purines present in mismatches, especially opposite oxidized purines, by cleaving the N-C1' glycosidic bond between the target damaged DNA base and the deoxyribose sugar. The reaction releases a free base and leaves an apurinic (AP) site. (Gene Ontology, GO_0000701))
HTR2A, HTR2C (1-(4-iodo-2,5-dimethoxyphenyl)propan-2-amine binding; Interacting selectively and non-covalently with the amine 1-(4-iodo-2,5-dimethoxyphenyl)propan-2-amine, a serotonin receptor agonist that can act as a psychedelic drug. (Gene Ontology, GO_0071886))
SLC8B1 (calcium:sodium antiporter activity involved in regulation of cardiac muscle cell membrane potential; Catalysis of the transfer of a solute or solutes from one side of a membrane to the other according to the reaction: Ca2+(in) + Na+(out) = Ca2+(out) + Na+(in), which contributes to regulating the membrane potential of a cardiac muscle cell. (Gene Ontology, GO_0086038))
AGTR1, AGTR2, AGTRAP, MAS1, RXFP4 (angiotensin type ii receptor activity; An angiotensin receptor activity that acts via Gi protein coupling and cGMP (NO) generation, and may also act via additional signaling mechanisms. (Gene Ontology, GO_0004945))
CALCR, CALCRL, CRCP, RAMP1 (calcitonin family receptor activity; Combining with any member of the calcitonin family (e.g. adrenomedullin, adrenomedullin 2 (intermedin), amylin, calcitonin and calcitonin gene-related peptides (CGRPs)) to initiate a change in cell activity. (Gene Ontology, GO_0097642))
SCN5A (voltage-gated sodium channel activity involved in bundle of his cell action potential; Catalysis of the transmembrane transfer of a sodium ion by a voltage-gated channel through the plasma membrane of a bundle of His cardiac muscle cell contributing to the depolarization phase of an action potential. A voltage-gated channel is a channel whose open state is dependent on the voltage across the membrane in which it is embedded. (Gene Ontology, GO_0086061))
CRB2, WFDC2 (aspartic-type endopeptidase inhibitor activity; Stops, prevents or reduces the activity of aspartic-type endopeptidases, enzymes that catalyze the hydrolysis of nonterminal peptide bonds in a polypeptide chain; the optimum reaction pH is below 5 due to an aspartic residue involved in the catalytic process. (Gene Ontology, GO_0019828))
CCS, NQO1, SOD1, SOD2, SOD3 (oxidoreductase activity, acting on superoxide radicals as acceptor; Catalysis of an oxidation-reduction (redox) reaction in which a superoxide radical (O2- or O2.-) acts as a hydrogen or electron acceptor. (Gene Ontology, GO_0016721))
JMJD6 (histone demethylase activity (h3-r2 specific); Catalysis of the removal of a methyl group from arginine at position 2 of the histone H3 protein. (Gene Ontology, GO_0033746))
CABP1 (type 3 metabotropic glutamate receptor binding; Interacting selectively and non-covalently with a type 3 metabotropic glutamate receptor. (Gene Ontology, GO_0031800))
AIFM2, ETFDH (oxidoreductase activity, acting on the ch-nh group of donors, quinone or similar compound as acceptor; Catalysis of an oxidation-reduction (redox) reaction in which a CH-NH group acts as a hydrogen or electron donor and reduces quinone or similar compound. (Gene Ontology, GO_0016649))
L3HYPDH, SRR (racemase activity, acting on amino acids and derivatives; Catalysis of the interconversion of the two enantiomers of a chiral amino acid or amino acid derivative. (Gene Ontology, GO_0036361))
KDM1A, KDM1B, KDM5B (histone demethylase activity (h3-dimethyl-k4 specific); Catalysis of the removal of a methyl group from dimethylated lysine at position 4 of the histone H3 protein. (Gene Ontology, GO_0034648))
AQP9, SLC23A1, SLC23A2, SLC25A4, SLC25A5, SLC28A3 (nucleobase transmembrane transporter activity; Catalysis of the transfer of a nucleobase, any nitrogenous base that is a constituent of a nucleoside, nucleotide, or nucleic acidfrom one side of a membrane to the other. (Gene Ontology, GO_0015205))
SLC25A17, SLC25A24, SLC25A42, SLC25A6 (atp transmembrane transporter activity; Catalysis of the transfer of ATP, adenosine triphosphate, from one side of a membrane to the other. (Gene Ontology, GO_0005347))
MTM1, MTMR2, MTMR3 (phosphatidylinositol-3,5-bisphosphate 3-phosphatase activity; Catalysis of the reaction: 1-phosphatidyl-1D-myo-inositol 3,5-bisphosphate + H2O = a 1-phosphatidyl-1D-myo-inositol 5-phosphate + phosphate + 2 H+. (Gene Ontology, GO_0052629))
NR3C1 (glucocorticoid receptor activity; Combining with a glucocorticoid and transmitting the signal within the cell trigger a change in cell activity or function. (Gene Ontology, GO_0004883))
PAOX, PIPOX, SMOX (oxidoreductase activity, acting on the ch-nh group of donors, oxygen as acceptor; Catalysis of an oxidation-reduction (redox) reaction in which a CH-NH group acts as a hydrogen or electron donor and reduces oxygen. (Gene Ontology, GO_0016647))
NEURL1 (translation factor activity, non-nucleic acid binding; A translation regulator activity that does not involve binding to nucleic acids. (Gene Ontology, GO_0045183))
CTNNA3, DSC2, DSG2, DSP, JUP, PKP2 (cell adhesive protein binding involved in bundle of his cell-purkinje myocyte communication; Interacting selectively and non-covalently with any protein or protein complex that results in the connection of a bundle of His cell with a Purkinje myocyte and contributes to the communication between the two cells. (Gene Ontology, GO_0086083))
APEX1, CCNO, SMUG1, UNG (deaminated base dna n-glycosylase activity; DNA N-glycosylase activity acting on deaminated bases. (Gene Ontology, GO_0097506))

Collection: GO Molecular Function Annotations
